# smoothened signaling pathway (GO:0007224)

Organism: Danio rerio
Source: FishEnrichr library GO Biological Process 2018
Set type: genes annotated to a Gene Ontology biological process

Genes (27):
b9d1, ptch2, ihha, grk3, gli1, sulf1, tmem231, si:ch211-185a18, cdk11b, disp1, stk36, arl13b, stil, gli2a, tmem17, scube1, sufu, tnpo1, scube3, smo, zgc:112294, rest, ids, scube2, ift56,
shha, ip6k2a
